# PD137265

Organism: Homo sapiens
Source: Probes & Drugs

Targets (4):
- EGFR (epidermal growth factor receptor): covalent; biochemical pActivity 7.14; cellular pActivity 7.14
- ERBB4 (erb-b2 receptor tyrosine kinase 4): covalent; biochemical pActivity 8.4; cellular pActivity 8.4
- ERBB2 (erb-b2 receptor tyrosine kinase 2): covalent; biochemical pActivity 6.7; cellular pActivity 6.7
- JAK3 (Janus kinase 3): cellular pActivity 5.05
